Organism: Aspergillus nidulans FGSC A4
Source: Gene Ontology annotations
Aspect: molecular function
Evidence codes: IBA biological aspect of ancestor; IEA electronic annotation

Genes annotated directly (1):
- ANIA_04303: enables, IBA; IEA

GO term: ethanolamine-phosphate cytidylyltransferase activity
Catalysis of the reaction: CTP + ethanolamine phosphate = diphosphate + CDP-ethanolamine.
Identifier: GO:0004306
Synonyms: CTP:ethanolamine-phosphate cytidylyltransferase activity; phosphoethanolamine cytidylyltransferase activity
Parent terms: is a cytidylyltransferase activity
